Gene list: negative regulation of neuron differentiation (GO:0045665)
Species: Danio rerio
Database: FishEnrichr library GO Biological Process 2018
Set type: genes annotated to a Gene Ontology biological process

Genes (16):
- akt1 (AKT serine/threonine kinase 1)
- bicdl1 (BICD family like cargo adaptor 1)
- dlx1a (distal-less homeobox 1a)
- dlx2a (distal-less homeobox 2a)
- her2 (hairy-related 2)
- id1 (inhibitor of DNA binding 1, HLH protein)
- id2a (inhibitor of DNA binding 2a)
- id2b (inhibitor of DNA binding 2b)
- id3 (inhibitor of DNA binding 3)
- id4 (inhibitor of DNA binding 4)
- inpp5jb (inositol polyphosphate-5-phosphatase Jb)
- lfng (LFNG O-fucosylpeptide 3-beta-N-acetylglucosaminyltransferase)
- ngfra (nerve growth factor receptor a (TNFR superfamily, member 16))
- ngfrb (nerve growth factor receptor b)
- rest (RE1-silencing transcription factor)
- rmp64 (ribonuclease MRP subunit p64)
